Organism: Homo sapiens
Source: HGNC gene groups

Members (3):
- SCYL3
- SCYL1
- SCYL2

Gene group: SCY1 like pseudokinases (SCYL)
SCYL (SCY1) is a family of pseudokinases found in almost all eukaryotes, involved in trafficking of secretory proteins, nuclear tRNA export, and chromosome biology.
Identifier: HGNC group 1033
